Gene class: Elevated expression in Retinal bipolar cells (cell type)
Species: Homo sapiens
Database: Human Protein Atlas

Genes (658):
- AKAIN1: (cell type enhanced, 8.1 nCPM)
- GRIK5: (cell type enhanced, 65.0 nCPM)
- MACROD2: (cell type enhanced, 3840.5 nCPM)
- LHX4: (cell type enhanced, 145.7 nCPM)
- DNAH17: (cell type enhanced, 312.1 nCPM)
- AMPH: (cell type enhanced, 294.0 nCPM)
- BDNF: (cell type enhanced, 30.3 nCPM)
- ABCA7: (cell type enhanced, 235.3 nCPM)
- DOCK3: (cell type enhanced, 632.4 nCPM)
- KCNA4: (cell type enhanced, 12.5 nCPM)
- GDPD5: (cell type enhanced, 91.2 nCPM)
- REEP2: (cell type enhanced, 30.1 nCPM)
- AANAT (aralkylamine N-acetyltransferase): (group enriched, 175.9 nCPM)
- TAC4: (cell type enhanced, 15.3 nCPM)
- PNCK: (cell type enhanced, 45.6 nCPM)
- LNP1: (cell type enhanced, 49.3 nCPM)
- CNTN4 (contactin 4): (cell type enhanced, 1297.8 nCPM)
- CDH22: (cell type enhanced, 26.0 nCPM)
- CHRM5: (cell type enhanced, 68.5 nCPM)
- ZFHX2 (zinc finger homeobox 2): (cell type enhanced, 195.6 nCPM)
- SERPINI1: (cell type enhanced, 179.2 nCPM)
- BTBD8: (cell type enhanced, 212.0 nCPM)
- GRID1: (cell type enhanced, 401.1 nCPM)
- SRRM3 (serine/arginine repetitive matrix 3): (cell type enhanced, 234.3 nCPM)
- FAM171B: (cell type enhanced, 329.0 nCPM)
- RGPD4: (cell type enhanced, 8.9 nCPM)
- THSD1: (cell type enhanced, 27.5 nCPM)
- SCAMP5: (cell type enhanced, 158.2 nCPM)
- GUCY1B1: (cell type enhanced, 86.9 nCPM)
- KCNIP2: (cell type enhanced, 45.5 nCPM)
- ASIC4: (cell type enhanced, 171.7 nCPM)
- KIF21A: (cell type enhanced, 444.7 nCPM)
- FMN1: (cell type enhanced, 702.3 nCPM)
- SKIDA1: (cell type enhanced, 17.1 nCPM)
- GABBR2 (gamma-aminobutyric acid type B receptor subunit 2): (cell type enhanced, 255.2 nCPM)
- GRM5: (cell type enhanced, 713.3 nCPM)
- MTUS2: (cell type enhanced, 911.1 nCPM)
- RD3L: (cell type enhanced, 65.0 nCPM)
- ASB13: (cell type enhanced, 119.7 nCPM)
- IGSF9B: (cell type enhanced, 92.9 nCPM)
- AGAP1: (cell type enhanced, 3563.8 nCPM)
- SYT9: (cell type enhanced, 151.5 nCPM)
- HHATL: (cell type enhanced, 70.1 nCPM)
- TMEM130: (cell type enhanced, 102.4 nCPM)
- TRIM67: (cell type enhanced, 21.5 nCPM)
- TMEM240: (cell type enhanced, 10.4 nCPM)
- GPR85: (cell type enhanced, 60.2 nCPM)
- TMEM59L: (cell type enhanced, 53.1 nCPM)
- C3orf70: (cell type enhanced, 147.9 nCPM)
- BEX1: (cell type enhanced, 183.0 nCPM)
- TMEM35A: (cell type enhanced, 24.3 nCPM)
- MDGA1: (cell type enhanced, 59.4 nCPM)
- KCNH7: (cell type enhanced, 457.3 nCPM)
- ZNF99: (cell type enhanced, 6.8 nCPM)
- HS3ST4 (heparan sulfate-glucosamine 3-sulfotransferase 4): (group enriched, 295.3 nCPM)
- LRP3: (cell type enhanced, 22.0 nCPM)
- ADARB1: (cell type enhanced, 183.3 nCPM)
- CNTNAP1: (cell type enhanced, 49.6 nCPM)
- TTC9B: (cell type enhanced, 21.6 nCPM)
- FRMPD2: (cell type enhanced, 121.0 nCPM)
- MTMR7: (cell type enhanced, 102.4 nCPM)
- ZNF804B: (cell type enhanced, 1666.3 nCPM)
- SLC35F1: (cell type enhanced, 346.6 nCPM)
- GPR162: (cell type enhanced, 48.3 nCPM)
- SYP: (cell type enhanced, 391.6 nCPM)
- SYT14: (cell type enhanced, 171.4 nCPM)
- NEUROD4: (cell type enhanced, 172.1 nCPM)
- TMEM200A: (cell type enhanced, 68.8 nCPM)
- PITPNM2: (cell type enhanced, 179.2 nCPM)
- RELN: (cell type enhanced, 130.2 nCPM)
- NAP1L3: (cell type enhanced, 23.5 nCPM)
- LRRC38: (group enriched, 34.3 nCPM)
- RAB3A: (cell type enhanced, 57.4 nCPM)
- SLC25A22: (cell type enhanced, 101.0 nCPM)
- STX3: (cell type enhanced, 300.6 nCPM)
- C1QTNF7: (cell type enhanced, 151.3 nCPM)
- SLC60A1: (group enriched, 238.5 nCPM)
- THAP10: (cell type enhanced, 15.4 nCPM)
- RTN4RL2: (cell type enhanced, 24.9 nCPM)
- SV2B: (cell type enhanced, 457.7 nCPM)
- SEZ6L2: (cell type enhanced, 157.5 nCPM)
- LINGO3: (cell type enhanced, 167.5 nCPM)
- ARHGEF9: (cell type enhanced, 218.6 nCPM)
- ST6GALNAC5: (cell type enhanced, 464.8 nCPM)
- LRFN1: (cell type enhanced, 27.4 nCPM)
- IMPDH1: (cell type enhanced, 113.1 nCPM)
- GPC6: (cell type enhanced, 775.9 nCPM)
- STMN4: (cell type enhanced, 26.8 nCPM)
- RUNX1T1: (cell type enhanced, 374.8 nCPM)
- SLC24A2: (cell type enhanced, 304.2 nCPM)
- PLCD4: (group enriched, 300.4 nCPM)
- KIAA1614 (KIAA1614): (cell type enhanced, 77.2 nCPM)
- FAM184B: (cell type enhanced, 82.9 nCPM)
- GRIA2: (cell type enhanced, 302.4 nCPM)
- PCDH8: (cell type enhanced, 13.3 nCPM)
- FAIM2: (cell type enhanced, 106.1 nCPM)
- KCTD16: (cell type enhanced, 121.8 nCPM)
- ZNF593OS: (cell type enhanced, 88.4 nCPM)
- SH3GL2: (cell type enhanced, 470.0 nCPM)
- APC2: (cell type enhanced, 52.6 nCPM)
- CNTNAP5: (cell type enhanced, 670.0 nCPM)
- GABRR2 (gamma-aminobutyric acid type A receptor subunit rho2): (cell type enriched, 799.3 nCPM)
- CFC1: (cell type enhanced, 10.8 nCPM)
- KIF1A: (cell type enhanced, 284.2 nCPM)
- NECTIN1: (cell type enhanced, 177.2 nCPM)
- SORCS2: (cell type enhanced, 517.8 nCPM)
- ZNF467: (cell type enhanced, 52.0 nCPM)
- ABCD2: (cell type enhanced, 215.2 nCPM)
- RIMS2: (cell type enhanced, 2072.8 nCPM)
- CAMK2B: (cell type enhanced, 624.9 nCPM)
- PPM1E: (cell type enhanced, 550.2 nCPM)
- KLHDC8A: (cell type enhanced, 95.5 nCPM)
- DOK6: (cell type enriched, 1939.3 nCPM)
- SLITRK3: (cell type enhanced, 14.3 nCPM)
- KIRREL2: (cell type enhanced, 58.9 nCPM)
- RGPD3: (cell type enhanced, 9.0 nCPM)
- SVOP: (cell type enhanced, 73.6 nCPM)
- NUP93: (cell type enhanced, 173.5 nCPM)
- CHRNA4 (cholinergic receptor nicotinic alpha 4 subunit): (cell type enhanced, 12.4 nCPM)
- HMGCLL1: (cell type enhanced, 81.7 nCPM)
- ZNF385A: (cell type enhanced, 166.1 nCPM)
- COL5A3: (cell type enhanced, 109.9 nCPM)
- ADAM19 (ADAM metallopeptidase domain 19): (cell type enhanced, 233.8 nCPM)
- GNB5: (cell type enhanced, 337.0 nCPM)
- SLC24A5: (cell type enhanced, 24.1 nCPM)
- UNC80 (unc-80 subunit of NALCN channel complex): (cell type enhanced, 317.4 nCPM)
- TMEM145: (cell type enhanced, 45.1 nCPM)
- NEURL1: (cell type enhanced, 190.9 nCPM)
- CACNA1H: (cell type enhanced, 33.4 nCPM)
- EPHA7: (cell type enhanced, 114.7 nCPM)
- SIAH3: (cell type enhanced, 14.4 nCPM)
- NIF3L1: (cell type enhanced, 68.6 nCPM)
- OSBP2: (cell type enhanced, 258.3 nCPM)
- PCP4: (cell type enhanced, 446.5 nCPM)
- SLC6A9: (cell type enhanced, 35.2 nCPM)
- LYG2: (cell type enhanced, 13.8 nCPM)
- GPSM1: (cell type enhanced, 36.0 nCPM)
- NXPH2: (cell type enhanced, 36.0 nCPM)
- CASKIN1: (cell type enhanced, 27.5 nCPM)
- DUSP26: (cell type enhanced, 52.8 nCPM)
- CADM3: (cell type enhanced, 166.7 nCPM)
- NFASC: (cell type enhanced, 216.5 nCPM)
- SLC24A4: (group enriched, 631.4 nCPM)
- CEND1: (cell type enhanced, 50.9 nCPM)
- HHIPL1: (cell type enhanced, 19.3 nCPM)
- CACNA1F: (group enriched, 175.8 nCPM)
- CACNA1G: (group enriched, 187.8 nCPM)
- FEZF1: (cell type enhanced, 6.3 nCPM)
- KHDRBS3 (KH RNA binding domain containing, signal transduction associated 3): (cell type enhanced, 450.4 nCPM)
- ACTL6B: (group enriched, 21.5 nCPM)
- CNTN1: (cell type enhanced, 454.4 nCPM)
- VAX2 (ventral anterior homeobox 2): (cell type enhanced, 13.3 nCPM)
- KIRREL3: (cell type enhanced, 347.0 nCPM)
- RTN4R: (cell type enhanced, 10.4 nCPM)
- ACSM6: (cell type enhanced, 37.3 nCPM)
- BCAT1: (cell type enhanced, 457.9 nCPM)
- SNTG1: (cell type enhanced, 437.2 nCPM)
- MAST1: (cell type enhanced, 87.8 nCPM)
- CPLX1 (complexin 1): (cell type enhanced, 31.5 nCPM)
- BLACAT1: (group enriched, 7.5 nCPM)
- MGARP (mitochondria localized glutamic acid rich protein): (cell type enhanced, 76.7 nCPM)
- MSTN: (cell type enhanced, 4.6 nCPM)
- GLRA1 (glycine receptor alpha 1): (cell type enhanced, 81.9 nCPM)
- SHISAL1: (cell type enhanced, 10.9 nCPM)
- AJM1 (apical junction component 1 homolog): (cell type enhanced, 17.7 nCPM)
- SLC25A48: (cell type enhanced, 36.9 nCPM)
- EFR3A: (cell type enhanced, 680.1 nCPM)
- TTBK1: (cell type enhanced, 26.2 nCPM)
- KCND3: (cell type enhanced, 265.2 nCPM)
- SPOCK2: (cell type enhanced, 103.1 nCPM)
- EML6: (cell type enhanced, 171.7 nCPM)
- PLET1: (cell type enhanced, 24.7 nCPM)
- LRRC7: (cell type enhanced, 762.2 nCPM)
- SLC1A7: (cell type enhanced, 378.6 nCPM)
- RNFT2: (cell type enhanced, 50.4 nCPM)
- GRIK1: (group enriched, 2905.6 nCPM)
- PACSIN1: (group enriched, 90.4 nCPM)
- ABCG4: (cell type enhanced, 10.2 nCPM)
- GNAO1: (cell type enhanced, 454.7 nCPM)
- IGSF21: (cell type enhanced, 333.1 nCPM)
- CCDC92B: (cell type enhanced, 21.6 nCPM)
- B4GALT6: (cell type enhanced, 560.2 nCPM)
- DLG4: (cell type enhanced, 64.8 nCPM)
- GABRA5: (cell type enriched, 381.5 nCPM)
- CC2D2A: (cell type enhanced, 221.8 nCPM)
- AJAP1: (cell type enhanced, 55.7 nCPM)
- RGS11: (cell type enhanced, 42.3 nCPM)
- FEZF2: (cell type enhanced, 41.6 nCPM)
- KCNMB4: (cell type enhanced, 100.7 nCPM)
- PTPRR: (cell type enhanced, 269.9 nCPM)
- PROX1: (cell type enhanced, 310.4 nCPM)
- IGF1: (cell type enhanced, 215.6 nCPM)
- SNCB: (group enriched, 69.8 nCPM)
- CDH12: (cell type enhanced, 1681.4 nCPM)
- SLC24A1: (cell type enhanced, 89.7 nCPM)
- CABP5: (group enriched, 325.5 nCPM)
- ISL1: (cell type enhanced, 226.3 nCPM)
- RGS8: (cell type enhanced, 178.1 nCPM)
- GABRR3: (group enriched, 119.3 nCPM)
- KCNH5 (potassium voltage-gated channel subfamily H member 5): (cell type enhanced, 417.9 nCPM)
- NXPH3 (neurexophilin 3): (cell type enhanced, 15.1 nCPM)
- RCOR2: (cell type enhanced, 24.6 nCPM)
- FBXL16: (cell type enhanced, 33.2 nCPM)
- LINGO2: (cell type enhanced, 886.9 nCPM)
- ROBO2: (cell type enhanced, 2300.0 nCPM)
- NTNG2: (cell type enhanced, 95.5 nCPM)
- RIPPLY2: (cell type enhanced, 7.0 nCPM)
- NETO1: (cell type enhanced, 1084.1 nCPM)
- TPBGL: (group enriched, 14.4 nCPM)
- PODXL2: (cell type enhanced, 67.7 nCPM)
- SHF: (cell type enhanced, 43.4 nCPM)
- MDGA2: (cell type enhanced, 2680.9 nCPM)
- GSG1L2: (cell type enriched, 4.3 nCPM)
- PCDHB10: (cell type enhanced, 5.6 nCPM)
- ZNF385B: (cell type enhanced, 2654.9 nCPM)
- CLMB: (cell type enhanced, 230.9 nCPM)
- PLA2G4C: (cell type enhanced, 178.0 nCPM)
- SYNDIG1L: (cell type enhanced, 12.5 nCPM)
- MCF2L2: (cell type enhanced, 581.0 nCPM)
- SYNGR1: (cell type enhanced, 179.5 nCPM)
- CPT1C: (cell type enhanced, 63.6 nCPM)
- CACNG2: (cell type enhanced, 36.9 nCPM)
- CORO2B: (cell type enhanced, 214.1 nCPM)
- OTX2: (group enriched, 316.8 nCPM)
- SLC12A5: (cell type enhanced, 187.9 nCPM)
- BCL2L13: (cell type enhanced, 330.3 nCPM)
- ASPHD2: (cell type enhanced, 25.2 nCPM)
- OR2M4 (olfactory receptor family 2 subfamily M member 4): (cell type enhanced, 3.6 nCPM)
- BRSK1 (BR serine/threonine kinase 1): (cell type enhanced, 31.0 nCPM)
- UBE2QL1: (cell type enhanced, 42.0 nCPM)
- SOX12 (SRY-box transcription factor 12): (cell type enhanced, 33.2 nCPM)
- KIF5C: (cell type enhanced, 164.4 nCPM)
- SYT3: (cell type enhanced, 6.0 nCPM)
- GPR137C: (cell type enhanced, 212.6 nCPM)
- DRD4: (cell type enhanced, 12.1 nCPM)
- ENSG00000255835: (cell type enhanced, 10.8 nCPM)
- DNM1 (dynamin 1): (cell type enhanced, 200.0 nCPM)
- NRN1L: (cell type enhanced, 2.3 nCPM)
- OPCML: (cell type enhanced, 956.6 nCPM)
- CELF5: (cell type enhanced, 141.2 nCPM)
- ZNF454: (cell type enhanced, 21.6 nCPM)
- DRP2: (cell type enhanced, 6.2 nCPM)
- DMBX1: (cell type enhanced, 8.1 nCPM)
- CADM2: (cell type enhanced, 2361.6 nCPM)
- GABRG2: (cell type enhanced, 136.1 nCPM)
- SNAP25 (synaptosome associated protein 25): (cell type enhanced, 836.8 nCPM)
- PRMT8: (cell type enhanced, 67.2 nCPM)
- SPHK2: (cell type enhanced, 59.8 nCPM)
- B3GALNT1: (cell type enhanced, 60.4 nCPM)
- STXBP5L: (cell type enhanced, 429.0 nCPM)
- SIX3 (SIX homeobox 3): (group enriched, 115.8 nCPM)
- RPP25: (cell type enhanced, 54.9 nCPM)
- CNTNAP2: (cell type enhanced, 872.7 nCPM)
- CABP2: (cell type enriched, 72.6 nCPM)
- PCBP3: (cell type enhanced, 741.8 nCPM)
- GDF10: (cell type enhanced, 14.0 nCPM)
- ENSG00000255439: (cell type enhanced, 5.9 nCPM)
- CPLX4: (group enriched, 92.4 nCPM)
- SMIM36 (small integral membrane protein 36): (group enriched, 432.9 nCPM)
- INSRR: (cell type enhanced, 35.2 nCPM)
- VSX1 (visual system homeobox 1): (cell type enriched, 482.6 nCPM)
- KDM5D: (cell type enhanced, 91.7 nCPM)
- CRY2 (cryptochrome circadian regulator 2): (cell type enhanced, 223.7 nCPM)
- SEPTIN3: (cell type enhanced, 18.0 nCPM)
- SNPH: (cell type enhanced, 14.5 nCPM)
- HES7 (hes family bHLH transcription factor 7): (cell type enhanced, 2.0 nCPM)
- CHRNB2 (cholinergic receptor nicotinic beta 2 subunit): (cell type enhanced, 8.6 nCPM)
- SMIM45: (cell type enhanced, 13.1 nCPM)
- RFPL2: (cell type enhanced, 3.2 nCPM)
- P3H3 (prolyl 3-hydroxylase 3): (cell type enhanced, 54.1 nCPM)
- IGFL4: (cell type enhanced, 31.6 nCPM)
- SNAP91 (synaptosome associated protein 91): (cell type enhanced, 336.8 nCPM)
- ZNF804A: (cell type enhanced, 470.3 nCPM)
- TMEM215: (group enriched, 477.0 nCPM)
- HCN2: (cell type enhanced, 95.0 nCPM)
- GRM6: (cell type enriched, 436.4 nCPM)
- RPS6KL1: (cell type enhanced, 84.0 nCPM)
- KLHL35: (cell type enhanced, 25.5 nCPM)
- TNRC6C (trinucleotide repeat containing adaptor 6C): (cell type enhanced, 509.9 nCPM)
- RORA: (cell type enhanced, 5473.1 nCPM)
- NRG1: (cell type enhanced, 1085.0 nCPM)
- KCNC1: (cell type enhanced, 69.1 nCPM)
- GPR22: (cell type enhanced, 3.3 nCPM)
- LRRC4B: (cell type enhanced, 32.1 nCPM)
- GABRD: (cell type enhanced, 10.7 nCPM)
- ST8SIA3: (cell type enhanced, 25.2 nCPM)
- CALY (calcyon neuron specific vesicular protein): (cell type enhanced, 98.7 nCPM)
- TBX2: (cell type enhanced, 151.5 nCPM)
- FGF17: (cell type enhanced, 5.7 nCPM)
- UNC13C: (cell type enhanced, 658.8 nCPM)
- HAPSTR2: (cell type enhanced, 1.1 nCPM)
- B3GALT2: (cell type enhanced, 34.1 nCPM)
- TCEAL6: (cell type enhanced, 21.9 nCPM)
- PPFIA2: (cell type enhanced, 491.0 nCPM)
- ENSG00000285382: (cell type enhanced, 32.9 nCPM)
- SMIM41: (cell type enhanced, 6.1 nCPM)
- SLC5A4: (cell type enhanced, 5.7 nCPM)
- ATRNL1: (cell type enhanced, 907.9 nCPM)
- TACR3: (cell type enhanced, 78.4 nCPM)
- VSX2: (group enriched, 283.9 nCPM)
- DDC: (cell type enhanced, 10.7 nCPM)
- UNC13A: (cell type enhanced, 139.5 nCPM)
- B3GAT1: (cell type enhanced, 29.1 nCPM)
- CRMP1: (cell type enhanced, 216.7 nCPM)
- ASB16: (cell type enhanced, 12.3 nCPM)
- WFDC1: (cell type enhanced, 179.1 nCPM)
- RGS9BP: (group enriched, 17.0 nCPM)
- KCNH6: (cell type enhanced, 48.2 nCPM)
- RNF157: (cell type enhanced, 175.7 nCPM)
- RNF182: (cell type enhanced, 45.8 nCPM)
- CADM1: (cell type enhanced, 2456.0 nCPM)
- HTR5A: (cell type enhanced, 3.2 nCPM)
- TLL1: (cell type enhanced, 181.4 nCPM)
- ZPBP: (cell type enhanced, 795.2 nCPM)
- FOXD1: (cell type enhanced, 6.9 nCPM)
- ABCC8: (cell type enhanced, 75.3 nCPM)
- RUNDC3A: (cell type enhanced, 29.5 nCPM)
- GDAP1L1: (cell type enhanced, 25.4 nCPM)
- TMEM196: (cell type enhanced, 330.3 nCPM)
- KCNA5: (cell type enhanced, 101.9 nCPM)
- NLRP8: (cell type enhanced, 1.7 nCPM)
- TAFA3: (cell type enhanced, 49.1 nCPM)
- GRIN2D: (cell type enhanced, 12.6 nCPM)
- RAB3C: (cell type enhanced, 162.4 nCPM)
- FRMD3: (cell type enhanced, 1020.4 nCPM)
- MANEAL: (cell type enhanced, 13.7 nCPM)
- AMER3: (cell type enhanced, 7.8 nCPM)
- RPEL1: (cell type enhanced, 2.1 nCPM)
- NRXN3: (cell type enhanced, 8389.3 nCPM)
- DAB1: (cell type enhanced, 968.1 nCPM)
- SYN2: (cell type enhanced, 196.7 nCPM)
- PGBD5: (cell type enhanced, 85.3 nCPM)
- TSHZ3: (cell type enhanced, 114.5 nCPM)
- PDE3A (phosphodiesterase 3A): (cell type enhanced, 581.8 nCPM)
- LRIT1: (group enriched, 14.0 nCPM)
- STMN3: (cell type enhanced, 72.3 nCPM)
- GREM2: (cell type enhanced, 104.0 nCPM)
- ECEL1: (cell type enhanced, 22.7 nCPM)
- SV2A: (cell type enhanced, 60.6 nCPM)
- ENSG00000286221: (cell type enhanced, 9.7 nCPM)
- SLC23A2: (cell type enhanced, 766.4 nCPM)
- ACSM4: (cell type enhanced, 2.3 nCPM)
- CDH8: (cell type enhanced, 71.5 nCPM)
- PIANP: (cell type enhanced, 8.7 nCPM)
- NME1-NME2: (cell type enhanced, 11.8 nCPM)
- CCDC141: (cell type enhanced, 97.6 nCPM)
- HECW1 (HECT, C2 and WW domain containing E3 ubiquitin protein ligase 1): (cell type enhanced, 273.9 nCPM)
- DGKI: (cell type enhanced, 933.2 nCPM)
- LHFPL4: (cell type enhanced, 153.5 nCPM)
- TPRX1: (cell type enhanced, 2.3 nCPM)
- ZNF536: (cell type enhanced, 311.0 nCPM)
- LASP1NB: (cell type enhanced, 29.3 nCPM)
- INA: (cell type enhanced, 49.3 nCPM)
- BHLHE41: (cell type enhanced, 315.9 nCPM)
- FLACC1 (flagellum associated containing coiled-coil domains 1): (cell type enhanced, 61.2 nCPM)
- PABPC5: (cell type enhanced, 8.2 nCPM)
- TMEM169: (cell type enhanced, 22.8 nCPM)
- KCNG4: (cell type enriched, 74.0 nCPM)
- MT-ND6: (cell type enhanced, 384.7 nCPM)
- FRRS1L: (cell type enhanced, 88.6 nCPM)
- SRRM4: (cell type enhanced, 700.4 nCPM)
- GNG13: (group enriched, 165.9 nCPM)
- IGSF23: (cell type enhanced, 25.0 nCPM)
- VSTM2B: (cell type enhanced, 61.4 nCPM)
- MGAT3: (cell type enhanced, 62.5 nCPM)
- DSCAM: (cell type enhanced, 884.1 nCPM)
- SPTBN4: (cell type enhanced, 231.4 nCPM)
- PRELID3A (PRELI domain containing 3A): (cell type enhanced, 26.7 nCPM)
- FNDC5: (cell type enhanced, 41.3 nCPM)
- TSPAN9: (cell type enhanced, 391.2 nCPM)
- GNB3: (group enriched, 291.4 nCPM)
- NYX (nyctalopin): (cell type enriched, 31.9 nCPM)
- PRDM8: (cell type enriched, 285.4 nCPM)
- EPHA3: (cell type enhanced, 132.1 nCPM)
- MPP2: (cell type enhanced, 107.7 nCPM)
- TCEAL2: (cell type enhanced, 80.2 nCPM)
- MCUB: (cell type enhanced, 156.7 nCPM)
- SMPD3: (cell type enhanced, 144.4 nCPM)
- ENSG00000260007: (cell type enhanced, 20.8 nCPM)
- FSTL4: (cell type enhanced, 290.6 nCPM)
- PRKCB: (cell type enhanced, 614.3 nCPM)
- CA10: (cell type enhanced, 3104.1 nCPM)
- KASH5: (cell type enhanced, 57.1 nCPM)
- SYT4: (cell type enhanced, 40.2 nCPM)
- NRSN1: (cell type enhanced, 56.4 nCPM)
- SAMD14: (cell type enhanced, 60.9 nCPM)
- RD3: (cell type enhanced, 185.0 nCPM)
- KIF25: (cell type enhanced, 7.9 nCPM)
- KCNIP4 (potassium voltage-gated channel interacting protein 4): (cell type enhanced, 4051.3 nCPM)
- NTM: (cell type enhanced, 735.2 nCPM)
- OPRD1: (cell type enhanced, 8.8 nCPM)
- TFAP2E: (cell type enhanced, 73.2 nCPM)
- DGKB: (cell type enhanced, 778.4 nCPM)
- KHDRBS2: (cell type enhanced, 963.4 nCPM)
- POU2F2: (cell type enhanced, 104.2 nCPM)
- EPB41: (cell type enhanced, 769.2 nCPM)
- ASIC2: (cell type enhanced, 282.9 nCPM)
- ANK3: (cell type enhanced, 1780.3 nCPM)
- ADRA1B: (cell type enhanced, 22.3 nCPM)
- CAMK4: (cell type enhanced, 309.3 nCPM)
- PVALEF: (cell type enhanced, 10.1 nCPM)
- BSN: (cell type enhanced, 39.0 nCPM)
- TCF20: (cell type enhanced, 109.1 nCPM)
- CCDC177: (cell type enhanced, 11.4 nCPM)
- APC: (cell type enhanced, 296.1 nCPM)
- CD5: (cell type enhanced, 12.9 nCPM)
- LMAN1L: (cell type enhanced, 1.1 nCPM)
- ZDHHC22: (cell type enhanced, 14.9 nCPM)
- PTPRT: (cell type enhanced, 495.2 nCPM)
- CLCN4: (cell type enhanced, 91.6 nCPM)
- SAMD5: (cell type enhanced, 911.4 nCPM)
- GREB1L: (cell type enhanced, 438.4 nCPM)
- NRG3: (cell type enhanced, 2194.8 nCPM)
- WSCD1: (cell type enhanced, 49.8 nCPM)
- LRRTM4: (cell type enhanced, 1450.7 nCPM)
- ZFP37: (cell type enhanced, 38.2 nCPM)
- PCDHB9: (cell type enhanced, 11.0 nCPM)
- ZNF511-PRAP1: (cell type enhanced, 30.8 nCPM)
- FRMD5: (cell type enhanced, 458.9 nCPM)
- PNPLA3: (cell type enhanced, 80.6 nCPM)
- MC4R (melanocortin 4 receptor): (group enriched, 6.4 nCPM)
- MAP6: (cell type enhanced, 139.7 nCPM)
- SYT1: (cell type enhanced, 2422.7 nCPM)
- ADAMTS20: (group enriched, 84.7 nCPM)
- TMEM132C (transmembrane protein 132C): (cell type enhanced, 339.1 nCPM)
- TAGLN3: (cell type enhanced, 55.1 nCPM)
- NDST3: (cell type enhanced, 254.4 nCPM)
- PRR16: (cell type enhanced, 171.8 nCPM)
- TMEM94: (cell type enhanced, 107.0 nCPM)
- DIRAS2: (cell type enhanced, 126.1 nCPM)
- SERTM1: (cell type enhanced, 23.6 nCPM)
- ACAP3: (cell type enhanced, 101.7 nCPM)
- GRM7: (cell type enhanced, 816.5 nCPM)
- DPF1 (double PHD fingers 1): (cell type enhanced, 16.1 nCPM)
- EIF4E1B: (cell type enhanced, 26.4 nCPM)
- PTPRD: (cell type enhanced, 1019.7 nCPM)
- GPR61: (cell type enhanced, 13.9 nCPM)
- SPDYE12: (cell type enhanced, 9.7 nCPM)
- PSD: (cell type enhanced, 91.7 nCPM)
- FAM135B (family with sequence similarity 135 member B): (cell type enhanced, 706.4 nCPM)
- RDH8: (cell type enhanced, 25.2 nCPM)
- JPH4: (cell type enhanced, 104.1 nCPM)
- NYAP2: (cell type enhanced, 554.9 nCPM)
- RGS16: (cell type enhanced, 357.5 nCPM)
- FAM234B (family with sequence similarity 234 member B): (cell type enhanced, 45.0 nCPM)
- RGS7: (cell type enhanced, 1084.3 nCPM)
- ANKRD34A: (cell type enhanced, 7.3 nCPM)
- KIF5A: (cell type enhanced, 43.3 nCPM)
- TBX5: (cell type enhanced, 13.7 nCPM)
- MCC: (cell type enhanced, 710.2 nCPM)
- PRKCA: (cell type enhanced, 1304.1 nCPM)
- SLITRK6: (cell type enhanced, 32.2 nCPM)
- EDIL3: (cell type enhanced, 1093.5 nCPM)
- NSG1: (cell type enhanced, 343.5 nCPM)
- FAM169A (family with sequence similarity 169 member A): (cell type enhanced, 299.0 nCPM)
- XKR7: (cell type enhanced, 19.8 nCPM)
- ENSG00000285868: (cell type enhanced, 40.1 nCPM)
- SYN1: (cell type enhanced, 15.1 nCPM)
- SEMA3E: (cell type enhanced, 206.9 nCPM)
- CSMD2: (cell type enhanced, 126.8 nCPM)
- MTCL1: (cell type enhanced, 299.3 nCPM)
- IGLON5: (cell type enhanced, 14.7 nCPM)
- ENO2: (cell type enhanced, 164.1 nCPM)
- TENM3: (cell type enhanced, 746.0 nCPM)
- NOVA2: (cell type enhanced, 80.4 nCPM)
- TRNP1: (cell type enhanced, 373.9 nCPM)
- CHTF18: (cell type enhanced, 25.5 nCPM)
- TRPM1: (group enriched, 275.6 nCPM)
- STK35: (cell type enhanced, 210.9 nCPM)
- HPCAL4: (cell type enhanced, 24.3 nCPM)
- KCNJ9: (cell type enhanced, 9.8 nCPM)
- CELSR3: (cell type enhanced, 10.6 nCPM)
- RIMS1: (cell type enhanced, 528.8 nCPM)
- CLN6: (cell type enhanced, 7.8 nCPM)
- GABRA1: (group enriched, 224.8 nCPM)
- APOBEC3H: (cell type enhanced, 4.7 nCPM)
- SCN1A: (cell type enhanced, 155.3 nCPM)
- KRT222: (cell type enhanced, 2.6 nCPM)
- TMEM178B: (cell type enhanced, 471.0 nCPM)
- KCNMA1: (cell type enhanced, 1789.6 nCPM)
- SLC35F4: (cell type enhanced, 198.2 nCPM)
- OR2T12: (cell type enhanced, 2.7 nCPM)
- SPIN2A: (cell type enhanced, 2.5 nCPM)
- TLCD3B: (cell type enhanced, 25.0 nCPM)
- SLC8A2: (cell type enhanced, 30.7 nCPM)
- CABP1: (group enriched, 148.5 nCPM)
- HR: (cell type enhanced, 68.5 nCPM)
- UTS2 (urotensin 2): (cell type enhanced, 9.9 nCPM)
- SPDYE3 (speedy/RINGO cell cycle regulator family member E3): (cell type enhanced, 40.4 nCPM)
- PCP4L1: (cell type enhanced, 100.2 nCPM)
- CHN2: (cell type enhanced, 468.1 nCPM)
- C1orf232: (cell type enhanced, 2.0 nCPM)
- SDK2: (cell type enhanced, 93.1 nCPM)
- INSYN1: (cell type enhanced, 8.2 nCPM)
- ATP1B2: (group enriched, 223.2 nCPM)
- ADD2: (cell type enhanced, 56.5 nCPM)
- ZFR2: (cell type enhanced, 104.8 nCPM)
- GJD2: (cell type enhanced, 5.9 nCPM)
- NDNF: (cell type enhanced, 109.3 nCPM)
- PKD1L1: (cell type enhanced, 126.5 nCPM)
- IRX6: (cell type enhanced, 11.9 nCPM)
- NCKAP5: (cell type enhanced, 1323.5 nCPM)
- CRYBG3: (cell type enhanced, 269.3 nCPM)
- UBAP1L: (cell type enhanced, 69.5 nCPM)
- LRIT2: (group enriched, 9.7 nCPM)
- SLC6A18: (group enriched, 5.5 nCPM)
- JPH3: (cell type enhanced, 46.3 nCPM)
- SCN1B: (cell type enhanced, 48.3 nCPM)
- OLFM3: (cell type enhanced, 121.6 nCPM)
- LACTBL1: (cell type enriched, 33.9 nCPM)
- CCDC136: (cell type enhanced, 333.0 nCPM)
- WNT10A: (cell type enhanced, 11.4 nCPM)
- CADPS: (cell type enhanced, 3076.1 nCPM)
- CCSAP: (cell type enhanced, 88.6 nCPM)
- MT-CYB: (cell type enhanced, 27394.7 nCPM)
- PGM5: (cell type enhanced, 243.8 nCPM)
- HCN1: (cell type enhanced, 275.7 nCPM)
- UNC5D: (cell type enhanced, 791.8 nCPM)
- SEMA5B: (cell type enhanced, 28.7 nCPM)
- CACNA1I: (cell type enhanced, 33.3 nCPM)
- APLP1: (cell type enhanced, 110.8 nCPM)
- PTPRG: (cell type enhanced, 2091.8 nCPM)
- MAP7: (cell type enhanced, 1033.1 nCPM)
- DRD1: (group enriched, 21.0 nCPM)
- PER3: (cell type enhanced, 805.9 nCPM)
- PLCB4: (cell type enhanced, 674.0 nCPM)
- SLC46A3: (cell type enhanced, 71.0 nCPM)
- ADARB2: (cell type enhanced, 644.1 nCPM)
- PNMA6A: (cell type enhanced, 12.4 nCPM)
- CNNM1: (cell type enhanced, 42.6 nCPM)
- RHBDL3: (cell type enhanced, 119.0 nCPM)
- LIN7A: (cell type enhanced, 290.1 nCPM)
- AMIGO1: (cell type enhanced, 22.2 nCPM)
- OR2M3: (cell type enhanced, 1.9 nCPM)
- TTYH2: (cell type enhanced, 111.2 nCPM)
- PDZD4: (cell type enhanced, 13.9 nCPM)
- TMTC2: (cell type enhanced, 779.1 nCPM)
- AP3B2: (cell type enhanced, 104.3 nCPM)
- BRSK2: (cell type enhanced, 67.9 nCPM)
- USP46 (ubiquitin specific peptidase 46): (cell type enhanced, 141.9 nCPM)
- CRB2: (cell type enhanced, 31.2 nCPM)
- PRICKLE1: (cell type enhanced, 228.1 nCPM)
- SLC6A15 (solute carrier family 6 member 15): (cell type enhanced, 46.7 nCPM)
- ARL5C: (group enriched, 44.6 nCPM)
- SKOR2: (cell type enhanced, 6.4 nCPM)
- JCAD: (cell type enhanced, 66.9 nCPM)
- VSTM2A: (cell type enhanced, 24.7 nCPM)
- SCG3: (cell type enhanced, 79.7 nCPM)
- CLIP3: (cell type enhanced, 31.8 nCPM)
- SHANK1: (cell type enhanced, 74.9 nCPM)
- SLC38A3: (cell type enhanced, 68.0 nCPM)
- OR2L13: (cell type enhanced, 1.4 nCPM)
- ATCAY: (cell type enhanced, 170.3 nCPM)
- GPRIN1: (cell type enhanced, 21.2 nCPM)
- WSCD2: (cell type enhanced, 104.5 nCPM)
- PDE1C (phosphodiesterase 1C): (cell type enhanced, 687.4 nCPM)
- ADGRB3 (adhesion G protein-coupled receptor B3): (cell type enhanced, 1092.5 nCPM)
- YPEL4: (cell type enhanced, 20.2 nCPM)
- PHYHIPL: (cell type enhanced, 308.8 nCPM)
- OR7A17: (cell type enhanced, 1.7 nCPM)
- KCNAB3: (cell type enhanced, 11.4 nCPM)
- CEACAM16: (cell type enhanced, 7.7 nCPM)
- CIART: (cell type enhanced, 25.5 nCPM)
- MT-ATP6: (cell type enhanced, 30657.5 nCPM)
- THSD7A: (cell type enhanced, 620.0 nCPM)
- KCNH2 (potassium voltage-gated channel subfamily H member 2): (cell type enhanced, 177.1 nCPM)
- PCBP4: (cell type enhanced, 230.4 nCPM)
- CYGB: (cell type enhanced, 31.9 nCPM)
- TMEM132D: (cell type enhanced, 127.6 nCPM)
- SLITRK1: (cell type enhanced, 13.0 nCPM)
- CFC1B: (cell type enhanced, 1.3 nCPM)
- VWC2: (cell type enhanced, 413.0 nCPM)
- PANO1: (cell type enhanced, 5.9 nCPM)
- SLC8A3: (cell type enhanced, 325.4 nCPM)
- LRTM1: (cell type enhanced, 327.4 nCPM)
- CA11 (carbonic anhydrase 11 (inactive)): (cell type enhanced, 57.4 nCPM)
- NLGN4Y: (cell type enhanced, 264.8 nCPM)
- SLC4A8 (solute carrier family 4 member 8): (cell type enhanced, 173.2 nCPM)
- KLF16: (cell type enhanced, 43.9 nCPM)
- FSTL5: (cell type enhanced, 1994.2 nCPM)
- SH2D2A: (cell type enhanced, 24.1 nCPM)
- SLC4A10: (cell type enhanced, 726.1 nCPM)
- HS3ST2: (cell type enhanced, 114.7 nCPM)
- ADAM23: (cell type enhanced, 294.6 nCPM)
- BHLHE22: (group enriched, 41.7 nCPM)
- KIF21B: (cell type enhanced, 41.1 nCPM)
- PRCD: (cell type enhanced, 59.9 nCPM)
- LRRC24 (leucine rich repeat containing 24): (cell type enhanced, 60.9 nCPM)
- SEZ6: (cell type enhanced, 69.7 nCPM)
- CKB: (cell type enhanced, 1423.8 nCPM)
- RIMKLA: (cell type enhanced, 37.2 nCPM)
- DACT2: (cell type enhanced, 22.1 nCPM)
- ENSG00000255639: (cell type enhanced, 24.0 nCPM)
- DPYSL4: (cell type enhanced, 42.8 nCPM)
- PPFIA3: (cell type enhanced, 44.9 nCPM)
- DLG2 (discs large MAGUK scaffold protein 2): (cell type enhanced, 12775.9 nCPM)
- MAPRE2: (cell type enhanced, 422.8 nCPM)
- CELF3: (cell type enhanced, 101.3 nCPM)
- SCN8A: (cell type enhanced, 120.7 nCPM)
- ELMOD1: (cell type enhanced, 99.3 nCPM)
- NLRP14: (cell type enhanced, 4.7 nCPM)
- GABRB3: (cell type enhanced, 2411.3 nCPM)
- TAB1: (cell type enhanced, 125.5 nCPM)
- TMIE: (cell type enhanced, 4.2 nCPM)
- SPAAR: (cell type enhanced, 16.8 nCPM)
- SLC17A7: (group enriched, 291.5 nCPM)
- CAMKK1: (cell type enhanced, 80.9 nCPM)
- SMIM18: (cell type enhanced, 12.7 nCPM)
- IQCJ-SCHIP1: (cell type enhanced, 1870.4 nCPM)
- TEF: (cell type enhanced, 63.3 nCPM)
- BEND6: (cell type enhanced, 156.7 nCPM)
- ENSG00000279983: (cell type enhanced, 12.7 nCPM)
- ADGRL2: (cell type enhanced, 1615.7 nCPM)
- HLF: (cell type enhanced, 196.0 nCPM)
- C16orf96: (cell type enhanced, 12.5 nCPM)
- OR2L3: (cell type enhanced, 5.7 nCPM)
- BAHCC1: (cell type enhanced, 73.8 nCPM)
- NLK: (cell type enhanced, 612.9 nCPM)
- PLPP7: (cell type enhanced, 222.8 nCPM)
- PPARGC1B: (cell type enhanced, 136.0 nCPM)
- DGKE: (cell type enhanced, 243.3 nCPM)
- TIMELESS: (cell type enhanced, 54.5 nCPM)
- FRMPD1 (FERM and PDZ domain containing 1): (group enriched, 144.1 nCPM)
- ABHD14A-ACY1: (cell type enhanced, 4.4 nCPM)
- SLC25A42 (solute carrier family 25 member 42): (cell type enhanced, 111.4 nCPM)
- PDZRN4: (cell type enhanced, 415.4 nCPM)
- GPR179: (cell type enhanced, 2.3 nCPM)
- ENSG00000267360: (cell type enhanced, 17.2 nCPM)
- NAPB: (cell type enhanced, 166.8 nCPM)
- PDE4B: (cell type enhanced, 1183.4 nCPM)
- TCEAL5: (cell type enhanced, 25.8 nCPM)
- ANKK1: (cell type enhanced, 7.2 nCPM)
- TAFA4: (group enriched, 389.3 nCPM)
- MAPK8IP2: (cell type enhanced, 29.4 nCPM)
- TRPC7: (cell type enhanced, 132.8 nCPM)
- LRRC49: (cell type enhanced, 248.6 nCPM)
- INSYN2A: (cell type enhanced, 67.0 nCPM)
- HPCA: (cell type enhanced, 138.3 nCPM)
- SLC38A1: (cell type enhanced, 573.0 nCPM)
- ENSG00000270249: (cell type enhanced, 1.8 nCPM)
- KLHL18: (cell type enhanced, 162.0 nCPM)
- PLXDC1 (plexin domain containing 1): (cell type enriched, 488.5 nCPM)
- AHR: (cell type enhanced, 119.6 nCPM)
- MAB21L1: (cell type enhanced, 35.5 nCPM)
- LRP2BP: (cell type enhanced, 102.1 nCPM)
- KLHL23: (cell type enhanced, 243.5 nCPM)
- GABRR1: (cell type enriched, 188.9 nCPM)
- DSCAML1: (cell type enhanced, 1266.5 nCPM)
- EEF1A2: (cell type enhanced, 83.7 nCPM)
- GUCY1A1: (cell type enhanced, 281.2 nCPM)
- TAF1L: (cell type enhanced, 11.0 nCPM)
- KCNK3: (cell type enhanced, 80.8 nCPM)
- FAM78A: (cell type enhanced, 117.2 nCPM)
- NTRK1: (cell type enhanced, 49.9 nCPM)
- CDH20: (cell type enhanced, 1298.5 nCPM)
- NTSR1: (cell type enhanced, 17.7 nCPM)
- CDK5R2: (cell type enhanced, 50.1 nCPM)
- DBP: (cell type enhanced, 194.5 nCPM)
